respiratory chain complex IV assembly (GO:0008535)
Danio rerio, FishEnrichr library GO Biological Process 2018

Set type: genes annotated to a Gene Ontology biological process

Genes (11):
cox15, cox19, pet117, cox20, cox17, coa5, cox14, si:dkey-118j18, pet100, sco2, coa3a
